# Ep300 (E1A binding protein p300)

Organism: Mus musculus
Source: TransmiR v3, literature

Activated microRNAs (2):
- mmu-mir-147: bone marrow-derived macrophages, ChIP; macrophages, ChIP; PMID 29133016
- mmu-mir-155: macrophages, ChIP; bone marrow-derived macrophages, ChIP; PMID 29133016

Regulated microRNAs, direction not stated (1):
- mmu-mir-192: PMID 23737551
